Alobar holoprosencephaly
Homo sapiens, Human Phenotype Ontology gene annotations

A type of holoprosencephaly characterized by the presence of a single ventricle and no separation of the cerebral hemisphere. The single midline ventricle is often greatly enlarged.

Identifier: HP:0006988
Parent terms: is a Holoprosencephaly

Genes with this phenotype in their diseases (10):
- FGFR1 (fibroblast growth factor receptor 1): Hartsfield-Bixler-Demyer syndrome (OMIM:615465, 2/7)
- GLI2 (GLI family zinc finger 2): holoprosencephaly 9 (OMIM:610829, 1/11)
- KDM6A (lysine demethylase 6A): Kabuki syndrome 1 (OMIM:147920, 2/3)
- KMT2D (lysine methyltransferase 2D): Kabuki syndrome 1 (OMIM:147920, 2/3)
- PLCH1 (phospholipase C eta 1): holoprosencephaly 14 (OMIM:619895, 1/4)
- PTCH1 (patched 1): holoprosencephaly 7 (OMIM:610828, 2/4)
- SIX3 (SIX homeobox 3): holoprosencephaly 2 (OMIM:157170, 2/4)
- STAG2 (STAG2 cohesin complex component): Holoprosencephaly 13, X-linked (OMIM:301043, 2/12)
- ZIC2 (Zic family zinc finger 2): holoprosencephaly 5 (OMIM:609637, 27/83)
- ZRSR2 (zinc finger CCCH-type, RNA binding motif and serine/arginine rich 2): orofaciodigital syndrome 21 (OMIM:301132, 1/1)
